GO term: deoxyribodipyrimidine photo-lyase activity
Species: Pseudomonas aeruginosa PAO1
Database: Gene Ontology annotations
Description: Catalysis of the reaction: cyclobutadipyrimidine (in DNA) = 2 pyrimidine residues (in DNA). This reaction represents the reactivation of irradiated DNA by light.
Identifier: GO:0003904
Synonyms: CPD photolyase activity; deoxyribodipyrimidine photolyase activity
Parent terms: is a DNA photolyase activity
Aspect: molecular function
Evidence codes: IBA biological aspect of ancestor; IEA electronic annotation

Genes annotated directly (1):
- phr (deoxyribodipyrimidine photolyase): enables, IEA; IBA
